Relations of Homo sapiens MICALL1 in curated interaction databases, through Pathway Commons

MICALL1 interacts with AATK (IntAct/BioGRID) [PMID 35384245]; ACE2 (BioGRID) [PMID 34709727]; ACTN3 (BioGRID) [PMID 33961781]; ACTR5 (IntAct/BioGRID) [PMID 26496610]; AHCY (IntAct) [PMID 28877994]; ANKFY1 (IntAct/BioGRID) [PMID 22284051]; ARF6 (IntAct) [PMID 21951725]; BICD2 (BioGRID) [PMID 28718761]; CAPZA2 (BioGRID) [PMID 33961781]; CAPZB (BioGRID) [PMID 35271311]; CAV1 (BioGRID) [PMID 34079125]; CBY1 (IntAct/BioGRID) [PMID 27173435]; CD2AP (BioGRID) [PMID 33961781]; CDC42 (BioGRID) [PMID 31871319]; CDH1 (BioGRID) [PMID 25468996]; CFTR (IntAct) [PMID 36012204]; CGN (IntAct/BioGRID) [PMID 27173435]; CNOT4 (BioGRID) [PMID 35831314]; CTTN (IntAct) [PMID 28877994]; CUL3 (BioGRID) [PMID 35563538]; DAG1 (BioGRID) [PMID 35831314]; DPYSL2 (IntAct) [PMID 20801876]; EHD1 (IntAct/BioGRID) [PMID 19864458, 22284051, 22456504, 27189942, 33961781]; EHD3 (IntAct/BioGRID) [PMID 19864458, 27189942, 33961781]; EHD4 (IntAct/BioGRID) [PMID 19864458, 33961781].
MICALL1 interacts with EPHA2 (IntAct/BioGRID) [PMID 26496610]; FAAP100 (BioGRID) [PMID 33961781]; FGFR1 (IntAct/BioGRID) [PMID 35384245]; FGFR4 (IntAct/BioGRID) [PMID 35384245]; H1-1 (IntAct/BioGRID) [PMID 30021884]; HECW2 (BioGRID) [PMID 24163370]; HRAS (BioGRID) [PMID 30639242]; HSPA6 (BioGRID) [PMID 35831314]; IFITM3 (BioGRID) [PMID 34709727]; KCNK3 (IntAct) [PMID 36012204]; KCTD3 (IntAct/BioGRID) [PMID 27173435]; KIF13B (IntAct/BioGRID) [PMID 27173435]; KLF8 (IntAct/BioGRID) [PMID 26496610]; KRAS (BioGRID) [PMID 34079125]; KSR1 (IntAct/BioGRID) [PMID 27173435]; LAMTOR1 (BioGRID) [PMID 34079125]; LYN (BioGRID) [PMID 34079125]; MARCKS (BioGRID) [PMID 34079125]; MRPL50 (IntAct/BioGRID) [PMID 26496610]; MRPL9 (IntAct/BioGRID) [PMID 26496610]; NAPA (IntAct) [PMID 28877994]; NAPG (IntAct) [PMID 28877994]; NTRK1 (IntAct/BioGRID) [PMID 35384245]; PACSIN1 (BioGRID) [PMID 19041431]; PACSIN2 (BioGRID) [PMID 19041431, 35271311].
MICALL1 interacts with PACSIN3 (IntAct/BioGRID) [PMID 19041431, 28514442, 33961781]; PARP1 (BioGRID) [PMID 35013556]; PHGDH (IntAct) [PMID 28877994]; PLCG1 (BioGRID) [PMID 33961781]; PLEKHA7 (IntAct) [PMID 28877994]; PRKACA (BioGRID) [PMID 33957083]; PXN (BioGRID) [PMID 35831314]; RAB10 (IntAct) [PMID 21951725]; RAB11A (BioGRID) [PMID 34079125]; RAB13 (BioGRID) [PMID 21795389]; RAB15 (BioGRID) [PMID 33961781]; RAB1A (HPRD) [PMID 12788069]; RAB1B (IntAct) [PMID 29433439]; RAB35 (IntAct/BioGRID) [PMID 21951725, 34079125]; RAB8A (IntAct) [PMID 26824392, 29125462, 32227113]; RAB8B (IntAct/BioGRID) [PMID 28514442, 33961781]; RAB9A (BioGRID) [PMID 34079125]; RAC1 (BioGRID) [PMID 31871319]; RAC3 (BioGRID) [PMID 31871319]; RBM4 (IntAct/BioGRID) [PMID 26496610]; RFFL (BioGRID) [PMID 30659120]; RHOA (BioGRID) [PMID 31871319]; RHOB (BioGRID) [PMID 31871319, 34079125]; RHOD (BioGRID) [PMID 31871319]; RHOF (BioGRID) [PMID 31871319].
MICALL1 interacts with RHOG (BioGRID) [PMID 31871319]; RHOH (BioGRID) [PMID 31871319]; RHOJ (BioGRID) [PMID 31871319]; RHOQ (BioGRID) [PMID 31871319]; RHOU (BioGRID) [PMID 31871319]; RPN1 (IntAct) [PMID 28877994]; RPRD1B (IntAct) [PMID 28877994]; RPSA (IntAct) [PMID 28877994]; RRBP1 (IntAct) [PMID 28877994]; RSPRY1 (IntAct) [PMID 28877994]; SAFB (IntAct) [PMID 28877994]; SDC4 (IntAct) [PMID 28877994]; SEC13 (IntAct) [PMID 28877994]; SEC23A (IntAct) [PMID 28877994]; SEC23B (IntAct) [PMID 28877994]; SEC24C (IntAct) [PMID 28877994]; SEH1L (IntAct) [PMID 28877994]; SEMA7A (IntAct) [PMID 28877994]; SEPHS1 (IntAct) [PMID 28877994]; SEPTIN2 (IntAct) [PMID 28877994]; SEPTIN7 (IntAct) [PMID 28877994]; SERPINH1 (IntAct) [PMID 28877994]; SET (IntAct) [PMID 28877994]; SETD1A (IntAct) [PMID 28877994]; SF1 (IntAct) [PMID 28877994].
MICALL1 interacts with SF3A2 (BioGRID) [PMID 33961781]; SFPQ (IntAct) [PMID 28877994]; SGF29 (IntAct) [PMID 28877994]; SGTA (IntAct) [PMID 28877994]; SH3GL1 (IntAct/BioGRID) [PMID 28877994, 33961781]; SH3KBP1 (IntAct/BioGRID) [PMID 19531213, 28514442, 28877994, 31980649, 33961781]; SHKBP1 (IntAct) [PMID 28877994]; SIPA1L3 (IntAct) [PMID 28877994]; SLBP (IntAct) [PMID 28877994]; SMN1 (IntAct) [PMID 28877994]; SMN2 (IntAct) [PMID 28877994]; SMTN (IntAct) [PMID 28877994]; SNRNP70 (IntAct) [PMID 28877994]; SNW1 (IntAct) [PMID 28877994]; SNX9 (IntAct) [PMID 28877994]; SORBS1 (IntAct) [PMID 28877994]; SORBS2 (IntAct) [PMID 28877994]; SPINT1 (IntAct) [PMID 28877994]; SPTAN1 (IntAct) [PMID 28877994]; SPTBN1 (IntAct) [PMID 28877994]; SQSTM1 (IntAct) [PMID 28877994]; SRC (IntAct) [PMID 28877994]; SRRM2 (IntAct) [PMID 28877994]; SRRT (IntAct) [PMID 28877994]; SSR1 (IntAct) [PMID 28877994].
MICALL1 interacts with STAU1 (BioGRID) [PMID 36232890]; STOML2 (IntAct) [PMID 28877994]; STON2 (IntAct) [PMID 28877994]; STX6 (BioGRID) [PMID 34079125]; STX7 (BioGRID) [PMID 34079125]; TOP3B (BioGRID) [PMID 35748872]; TRIM14 (BioGRID) [PMID 29053956]; TRIM25 (BioGRID) [PMID 29117863]; TRIM67 (BioGRID) [PMID 36215168]; VIRMA (BioGRID) [PMID 29507755]; YEATS4 (IntAct/BioGRID) [PMID 26496610]; YWHAB (IntAct/BioGRID/HPRD) [PMID 15324660, 17353931, 28514442, 33961781, 35271311]; YWHAE (BioGRID) [PMID 35271311]; YWHAG (IntAct/BioGRID/HPRD) [PMID 15324660, 17353931, 28514442, 33961781, 35271311, 36931259]; YWHAH (IntAct/BioGRID) [PMID 28514442, 33961781]; YWHAZ (BioGRID) [PMID 35271311]; ZBTB21 (IntAct/BioGRID) [PMID 27173435]; ZFPL1 (BioGRID) [PMID 34079125]; ZNF785 (IntAct/BioGRID) [PMID 28514442, 33961781]; ZP3 (IntAct/BioGRID) [PMID 19945174]; ZRANB1 (BioGRID) [PMID 35944360].
MICALL1 is in a complex with RAB13 (CORUM) [PMID 21795389].